# cytoplasmic U snRNP body

Organism: Sus scrofa
Source: Gene Ontology annotations
Aspect: cellular component
Evidence codes: IBA biological aspect of ancestor

A focus in the cytoplasm that contains uridine-rich small nuclear ribonucleoproteins (U snRNPs) and essential snRNP assembly factors. These U bodies are invariably found in association with P bodies.

Genes annotated directly (1):
- LSM10 (LSM10, U7 small nuclear RNA associated): is active in, IBA

Identifier: GO:0071254
Synonyms: U body; U-body
Parent terms: is a cytoplasmic ribonucleoprotein granule
